Gene list: Adrenocortical carcinoma
Species: Homo sapiens
Database: Enrichr library Rare Diseases GeneRIF Gene Lists
Set type: genes associated with a disease
Resource: https://www.ncbi.nlm.nih.gov/gene/about-generif

Genes (171):
ABCA1, ADIPOR1, ADM, ADM2, AKAP1, AKT1, AOX1, APC, ARG1, ATF3, ATM, ATP1A1, AURKA, AURKB, AXIN2, BARD1, BCL2, BIRC5, BIRC7, BMP2, BMP5, BRAF, BRCA2, CACNA1H, CALN1,
CCN3, CD14, CDH2, CDKN1A, CRHR1, CRHR2, CTNNB1, CXCL10, CYP11B1, CYP11B2, CYP17A1, CYP19A1, CYP21A2, CYP2B6, CYP2W1, CYP3A7, DACH1, DCUN1D1, DICER1, DKK3, EDN1, EGFR, ERCC1, ESR1, ESR2,
ESRRA, EZH2, FATE1, FGFR4, FOLH1, FOXO1, FSHB, GATA3, GATA4, GATA6, GFAP, GHRL, GHSR, GIPR, H19, HBEGF, HGF, HLA-DRB1, HPSE, HSD3B1, HSD3B2, IFNB1, IGF1R, IGF2, IGF2R,
IGFBP2, INHA, JAG1, JAK1, KCNJ5, KCNK2, KCNK9, KCNQ1OT1, KRAS, LHCGR, LIN28A, LIN28B, LIPC, MAPK1, MAPK3, MC2R, MEN1, MET, MGMT, MIR139, MIR195, MIR205, MIR335, MIR34A, MIR483,
MIR497, MIR503, MIR675, MIR99A, MKI67, MLANA, MME, MMP2, MRAP, MRAP2, MT3, MTOR, MUC1, MUTYH, MYC, NES, NOTCH1, NPPB, NR0B1, NR0B2, NR4A1, NR4A2, NR5A1, NR5A2, NRAS,
PAX8, PCLAF, PCP4, PLD1, PPARG, PRKAR1A, PRKAR2B, PRKD1, PTEN, PTTG1, RARRES2, RASSF1, RB1, RNF31, SGK1, SLC12A7, SLC2A1, SMAD4, SOAT1, SPHK1, STAR, STAT3, SYP, TARBP2, TBX2,
TBXT, TCF21, TERT, TFE3, TGFB1, TGFBR2, TLR3, TLR4, TNF, TOP2A, TP53, TYMS, USP10, VAV2, VEGFA, VHL, VIPR1, VSNL1, WNT4, ZFP36L1, ZNF367
